# neurodevelopmental disorder with poor or absent speech, dysmorphic facies, and behavioral abnormalities

Organism: Xenopus tropicalis
Source: Alliance of Genome Resources disease annotations
Evidence codes: IEA electronic annotation

An autosomal recessive intellectual developmental disorder characterized by global developmental delay including delays in walking and speech development, with some having hypotonia and inability to walk unsupported and most being nonverbal, intellectual disability ranging from mild to severe, and behavioral features including aggression, hyperactivity, and autism that has material basis in homozygous mutation in the NAV3 gene on chromosome 12q21.

Associated genes (1):
- nav3 (neuron navigator 3): implicated via orthology, IEA based on NAV3 (Hsa)

Identifier: DOID:0070815
Synonyms: NAV3-ASSOCIATED NEURODEVELOPMENTAL DISORDER; NEDSFB; NEDUA; UMAIR-ALFADHEL NEURODEVELOPMENTAL DISORDER
Parent terms: is a autosomal recessive intellectual developmental disorder; is a Facies; is a Language Development Disorders
